# abnormal nasal region

Organism: Xenopus laevis
Source: Xenbase phenotype annotations

Abnormality of nasal region.

Genes whose perturbation gives this phenotype (1):
- smchd1.L (structural maintenance of chromosomes flexible hinge domain containing 1 L homeolog): mRNA injection PMID:28067911

Identifier: XPO:0142052
Synonyms: abnormality of nasal region
